# camk4

Organism: Homo sapiens
Source: Harmonizome dataset GeneRIF Biological Term Annotations
Set type: biological term
Association: gene-biological term associations from literature-supported statements describing functions of genes
Measurement: association by literature curation

calcium/calmodulin-dependent protein kinase IV. The product of this gene belongs to the serine/threonine protein kinase family, and to the Ca(2+)/calmodulin-dependent protein kinase subfamily. This enzyme is a multifunctional serine/threonine protein kinase with limited tissue distribution, that has been implicated in transcriptional regulation in lymphocytes, neurons and male germ cells. [provided by RefSeq, Jul 2008] (NCBI Entrez Gene Database, 814)

Genes (4):
CAMK4, CREB1, CYFIP1, IRS2
